Organism: Homo sapiens
Source: miEAA, GO Annotations indirect mature

microRNAs (14):
hsa-miR-140-3p, hsa-miR-19a-5p, hsa-miR-19b-1-5p, hsa-miR-19b-2-5p, hsa-miR-203a-5p, hsa-miR-218-1-3p, hsa-miR-335-5p, hsa-miR-3613-3p, hsa-miR-4659a-5p, hsa-miR-4659b-5p, hsa-miR-4776-3p, hsa-miR-5590-5p, hsa-miR-5692a, hsa-miR-659-3p

microRNA set: phosphorus-oxygen lyase activity (GO:0016849)
